Nephrocyte
Homo sapiens, Enrichr library Jensen TISSUES

Set type: genes or proteins expressed in a tissue or cell type
Resource: http://tissues.jensenlab.org/

Genes (17):
- DNAJA2 (DnaJ heat shock protein family (Hsp40) member A2)
- CUBN (cubilin)
- KANK1 (KN motif and ankyrin repeat domains 1)
- SCFD1 (sec1 family domain containing 1)
- HAND1 (heart and neural crest derivatives expressed 1)
- TGFBRAP1 (transforming growth factor beta receptor associated protein 1)
- KIRREL1 (kirre like nephrin family adhesion molecule 1)
- KANK2 (KN motif and ankyrin repeat domains 2)
- KANK4 (KN motif and ankyrin repeat domains 4)
- KIRREL3 (kirre like nephrin family adhesion molecule 3)
- AMN (amnion associated transmembrane protein)
- VPS8 (VPS8 subunit of CORVET complex)
- VPS39 (VPS39 subunit of HOPS complex)
- KLF15 (KLF transcription factor 15)
- EHD4 (EH domain containing 4)
- RRAS2 (RAS related 2)
- KIRREL2 (kirre like nephrin family adhesion molecule 2)
